Set: GOBP_NEGATIVE_REGULATION_OF_ADENYLATE_CYCLASE_ACTIVITY
Species: Homo sapiens
Database: MSigDB 2026.2.Hs, GO biological process
Description: negative regulation of adenylate cyclase activity
Exact source: GO:0007194

Members (10):
- CCR2 (C-C motif chemokine receptor 2)
- GRM2 (glutamate metabotropic receptor 2)
- GRM3 (glutamate metabotropic receptor 3)
- GABBR2 (gamma-aminobutyric acid type B receptor subunit 2)
- GALR1 (galanin receptor 1)
- GNAI3 (G protein subunit alpha i3)
- AKAP5 (A-kinase anchoring protein 5)
- EDNRB (endothelin receptor type B)
- LTB4R2 (leukotriene B4 receptor 2)
- GNAI2 (G protein subunit alpha i2)
